# sorbs2

Organism: Homo sapiens
Source: Harmonizome dataset GeneRIF Biological Term Annotations
Set type: biological term
Association: gene-biological term associations from literature-supported statements describing functions of genes
Measurement: association by literature curation

sorbin and SH3 domain containing 2. Arg and c-Abl represent the mammalian members of the Abelson family of non-receptor protein-tyrosine kinases. They interact with the Arg/Abl binding proteins via the SH3 domains present in the carboxy end of the latter group of proteins. This gene encodes the sorbin and SH3 domain containing 2 protein. It has three C-terminal SH3 domains and an N-terminal sorbin homology (SoHo) domain that interacts with lipid raft proteins. The subcellular localization of this protein in epithelial and cardiac muscle cells suggests that it functions as an adapter protein to assemble signaling complexes in stress fibers, and that it is a potential link between Abl family kinases and the actin cytoskeleton. Alternative splicing results in multiple transcript variants encoding different isoforms. [provided by RefSeq, Jul 2008] (NCBI Entrez Gene Database, 8470)

Genes (3):
- TLR3 (toll like receptor 3)
- EEF1A1 (eukaryotic translation elongation factor 1 alpha 1)
- SORBS2 (sorbin and SH3 domain containing 2)
